Organism: Xenopus tropicalis
Source: Alliance of Genome Resources disease annotations
Evidence codes: IEA electronic annotation

Associated genes (1):
- rapsn (receptor associated protein of the synapse): implicated via orthology, IEA based on RAPSN (Hsa), Rapsn (Mmu)

Disease: congenital myasthenic syndrome 11
A congenital myasthenic syndrome characterized by autosomal recessive inheritance of low amplitude of the miniature endplate potential and current resulting from deficiency of Acetylcholine Receptor (AChR) at the endplate that has material basis in homozygous or compound heterozygous mutation in the RAPSN gene on chromosome 11p11.
Identifier: DOID:0110675
Synonyms: CMS11; CMS1E; CMS IE; congenital myasthenic syndrome 11 associated with acetylcholine receptor deficiency; congenital myasthenic syndrome 1E; congenital myasthenic syndrome IE
Parent terms: is a autosomal recessive disease; is a congenital myasthenic syndrome; is a Congenital Myasthenic Syndrome, with Facial Dysmorphism, associated with Acetylcholine Receptor Deficiency
